Organism: Homo sapiens
Source: Harmonizome dataset CTD Gene-Disease Associations
Set type: disease
Association: gene-disease associations by manual literature curation
Measurement: association by literature curation

Genes (460):
APP TREM2 SLC6A3 SLC9A8 MAPT GRN DNMT1 CP TNF CASP3 BCL2 TP53 CAT MAPK3 RELA IFNG MAPK1 FOS CYP3A4 KCNH2 BAX PRL CCL2 IL6 BDNF
ABCB1 IL1B SLC22A2 JUN SOD2 HMOX1 NOS2 CDKN1A EGR1 TH AKT1 GJA1 NFE2L2 GSK3B ABCG2 CASP7 MYC CYP2E1 TAGLN INS ABCC1 MAP2 CTNNB1 IL2 SOD1
DDIT3 GSTA2 VCAM1 IL12B FSHB PTGS2 MBP IL1A TGFB1 DUSP1 GADD45A VEGFA MAPK9 THBS1 HTR2C MAPK8 ALB MTR NFKB1 VDR GAD1 TFRC IGF1 SPP1 TIMP1
AGT MMP3 CXCL8 LHB CDKN1B NR3C1 EGFR NOS3 S100A9 MMP2 GRIN1 RGS2 IGFBP3 MMP9 DRD2 PRKCE CYP2D6 HTR1A HTR2A LDLR GSTM1 FN1 NQO1 UGT1A1 CCN2
FAS DRD4 ATP5F1B CYP1A2 GPX1 CCND3 ACO2 COL3A1 NPY DEPP1 MAOA GSTP1 MPO NUPR1 CCND1 GPT GDPD3 FASN HSPA1A HSPB1 SLC2A3 CTSD ACHE CCNB1 COL1A1
CCL3 EGR2 GSTA4 HMGCR CDK2 NFKBIA CFL1 SLC1A3 MYB PDGFB COMT GABRA1 GCLC PRKCB NGFR CYP2C9 MME BCL2L1 CREB1 ALDOC ABCC5 CDKN2A IL10 IL18 AFP
CYP1A1 CEBPB UNG TNC ADIPOQ ODC1 F3 TFF1 MDM2 S100A4 LCN2 DCLK1 SP1 GRIA2 WIPI1 ID2 CASP8 TF GRIK5 HSPA5 UBE2C MCM2 CCNE1 PPARG GOT1
GRIK2 SLC17A6 COL1A2 CASP9 CCNA2 TFPI AR NPTX2 FLRT2 PRKCD ALAS1 CASP4 FOSB CYCS ECHS1 PLOD2 TXNRD1 ALAD PF4 F2 PCNA PPP1R2 RAF1 EGR3 PDGFA
SPARC PRNP MYOF CALR CALCA SLC47A1 EDN1 NR1I2 RUNX2 CHAT S100A8 ICAM1 MKI67 HSPA8 ANXA2 PSEN1 MMP1 ARNT JUNB GAPDH KCNK1 PON1 SCD PLAT DUSP6
BAD LEP NPPB ABCC3 NTF3 MMP7 TLR4 APOE ASNS AKT2 NPPA RRM2 FGF2 DUSP5 CCNB2 PPP1R1B IL4 LDHB PPP1R15A CHEK2 SLC2A4 EEF1A1 SERPINH1 BAK1 DRD1
CDC42 NEDD4 SLC22A3 SELE GSR PIK3R3 PCK1 TTR ENO1 LPL TAC1 GSTA1 ERBB2 PHB1 SERPINB2 CYP1B1 GSTM3 ATP1A1 RAMP1 EPAS1 IHH ACTA2 CKB NTRK2 CD14
CD44 KLF4 PLSCR1 ALDOA LSS GCLM CXCL12 SERPINA3 HIF1A GRIN2A ACADM SLC22A1 AURKA MAP1A CHRM1 STAT3 GFAP PLAU ATF3 MAL PEBP1 EFNB2 LPAR1 PCBP1 ITGB2
GEM POSTN NOS1 MT1A CTSL SOD3 MT2A ADRB2 ITGA2 VIP HSPD1 GRIA3 DHFR AVP ALAS2 BMP6 SLC3A2 APOD LOX WDR4 RTN4 BCAT1 COL6A3 ARHGDIA SORD
PRKCA SRC SELP CSF3R FAM20C LGALS3 NGF HSPA9 CXCL1 SDHA AQP4 PLA2G4A CASP6 SYP CXCL2 RAD51 PKM MAOB TOMM40 BCL11A NES ITGA5 MCM7 ITGB1 APOA1
GPX2 APAF1 HSD11B2 G6PD CDC20 LCAT CYP4A11 RHOA LPXN ID3 APEX1 NOVA2 KIF23 PRC1 BIRC5 RAC1 CTSK CAP2 ANXA5 VIM CLU RGS4 FABP1 FAM107A NCOA7
CTSS TSHZ1 SLC7A11 MAP2K2 KCNIP3 SREBF1 CRH PLP1 GALM KIF2C DES GAL ITGAM GRIA1 NTS ANXA1 COCH ALDH1A1 ARC UHRF1 ACOX1 STC2 SOX9 TUBA1A HSPA1B
OPRM1 IGFBP4 DNMT3B SLC22A7 DDX21 CBS PTHLH GSTM5 ABCG1 SERPINC1 HSP90B1 GPNMB CYP2B6 SERPINI1 TNFSF10 L1CAM DKK1 EZR RB1 AREG CYC1 AHR CACNA1A EFHD1 NOG
SNCA INHBE SIGMAR1 CALM1 MMP13 NCAN OLFM1 XBP1 CAMK2A MARCKS PMP22 ECH1 NCF2 E2F1 AKR1C2 CAMKK2 RAPGEF4 LTF CCPG1 PDK1 KRAS CTSB MGMT MTHFD1 CA12
HNRNPU SP3 PTGES CST8 SERPINE1 HBA1 BUB1B ATM STAT4 CAV1

Gene list: Dementia
An acquired organic mental disorder with loss of intellectual abilities of sufficient severity to interfere with social or occupational functioning. The dysfunction is multifaceted and involves memory, behavior, personality, judgment, attention, spatial relations, language, abstract thought, and other executive functions. The intellectual decline is usually progressive, and initially spares the level of consciousness. (Experimental Factor Ontology, EFO_0003862)
Link: http://ctdbase.org/detail.go?type=disease&acc=MESH:D003704
